Organism: Bos taurus
Source: Gene Ontology annotations
Aspect: molecular function
Evidence codes: IBA biological aspect of ancestor; IEA electronic annotation

Genes annotated directly (2):
- GRIN3A: enables, IBA
- GRIN3B: enables, IBA

Genes annotated directly: enables, IEA (7):
GRM8, GRM3, GRM5, GRM2, GRM1, GRM7, GRM6

Further genes annotated to more specific terms (14):
GRIA1, GRIA2, GRIA3, GRIA4, GRID2, GRIK3, GRIK4, GRIK5, GRIN1, GRIN2A, GRIN2B, GRIN2C, GRIN2D, GRM4

GO term: glutamate receptor activity
Combining with glutamate and transmitting the signal from one side of the membrane to the other to initiate a change in cell activity.
Identifier: GO:0008066
Parent terms: is a transmembrane signaling receptor activity
Child terms with annotated genes: glutamate-gated receptor activity (15); G protein-coupled glutamate receptor activity (7)
